# nucleus (part 1 of 9)

Organism: Mus musculus
Source: Gene Ontology annotations
Aspect: cellular component
Further genes annotated only to more specific terms: 3701
Evidence codes: EXP inferred from experiment; IBA biological aspect of ancestor; IC inferred by curator; IDA direct assay; IEA electronic annotation; IEP expression pattern; IGI genetic interaction; IMP mutant phenotype; IPI physical interaction; ISA sequence alignment; ISO sequence orthology; ISS sequence or structural similarity; NAS non-traceable author statement; TAS traceable author statement

A membrane-bounded organelle of eukaryotic cells in which chromosomes are housed and replicated. In most cells, the nucleus contains all of the cell's chromosomes except the organellar chromosomes, and is the site of RNA synthesis and processing. In some species, or in specialized cell types, RNA metabolism or DNA replication may be absent.

Genes annotated directly (2507):
- Ifi204: located in, EXP PMID:28529930; IEA; ISO PMID:19158679
- Zic4: is active in, IBA | located in, IDA PMID:15465018; IEA
- Creb5: is active in, IBA | located in, IDA PMID:19948881; IEA
- Jph2: located in, EXP PMID:30409805; IEA; ISO
- Atf7: is active in, IBA | located in, EXP PMID:19893493; ISS; IEA; ISO
- Tbpl1 (TATA box binding protein-like 1): located in, IDA PMID:11861477; IDA (part of male germ cell) PMID:18418073; IEA
- Myocd: is active in, IBA | located in, IDA PMID:11439182; IDA PMID:15601857; IDA PMID:15798203; IDA (part of cardiac muscle cell; part of cardiac muscle tissue) PMID:19850880; 2 more
- Meiosin: located in, IDA PMID:32032549; IEA
- Tox: is active in, IBA | located in, IDA PMID:11850626; IEA
- Asxl1: located in, IDA PMID:24216483; IEA
- Dnmt3b: is active in, IBA | located in, IDA PMID:16543361; IDA PMID:19796622; IEA; ISO
- Ppargc1a: is active in, IBA; ISO | located in, IDA PMID:17952069; EXP PMID:22886304; EXP PMID:23217713; IEA; 1 more
- Rnf2: is active in, IDA PMID:24980959 | located in, EXP PMID:12183370; IDA PMID:14557078; EXP PMID:22325148; IDA PMID:22770845; 3 more
- Cenps: located in, NAS PMID:36085283; ISS; IEA; ISO
- Zfp536: is active in, IBA | located in, IC PMID:19398580; IEA; ISO
- Sobp: is active in, IBA | located in, IDA PMID:18579736
- Abraxas2: is active in, IBA | located in, IDA PMID:22974638; IEA; ISO
- Meox1: is active in, IBA | located in, IDA PMID:22206000; IEA
- Fam110a (family with sequence similarity 110, member A): located in, IDA PMID:34080749; IEA; ISO
- Rgs10: located in, ISS; IEA; ISO | part of, IEA
- Tfap2e: is active in, IBA | located in, IC PMID:14572467; IEA
- Nr2e1: is active in, IBA | located in, IDA (part of neural stem cell; part of telencephalon ventricular layer) PMID:17901127; IEA
- Ngrn: is active in, IBA | located in, IDA PMID:11118320; ISS; IEA
- Dnmt1: is active in, IMP PMID:17893328; IBA | located in, EXP PMID:11290321; IDA PMID:11942627; IDA (part of oocyte) PMID:15063176; IDA (part of germ cell; part of primordial germ cell of gonad) PMID:15063176; 6 more
- Thoc1: located in, EXP PMID:32776944; IEA; ISO
- Ddias (DNA damage-induced apoptosis suppressor): is active in, IBA | located in, IDA PMID:17515607; IEA
- Actl7a (actin-like 7a): is active in, IBA | located in, EXP PMID:12672658; EXP PMID:21278383; IDA PMID:36734600; IEA
- Nr1d1: is active in, IBA | located in, IDA PMID:12150932; IDA PMID:21874017; IDA PMID:27686098; IDA PMID:29508494; 1 more
- Rad50: located in, IDA PMID:17982445; NAS PMID:18171670; IDA PMID:19001091; IEA; 2 more
- Cxxc4: is active in, IBA | located in, IDA (part of myoblast) PMID:23690950
- Elf5: is active in, IBA | located in, IDA (part of epithelial cell; part of mammary gland epithelium) PMID:16469767; IEA
- Adat3: is active in, IBA | located in, EXP PMID:40120092; IEA; ISO
- Hymai: located in, IDA PMID:22723905
- Olig2: is active in, IBA | located in, IDA PMID:14573534; IDA (part of globus pallidus) PMID:20181579; IEA
- Fbxo38 (F-box protein 38): is active in, IBA | located in, EXP PMID:14729953; IDA PMID:16990251; ISO; IEA
- Tardbp: located in, IDA PMID:28585542; ISS; IEA; ISO
- Shmt1: is active in, IDA PMID:19513116; IGI with Shmt2 PMID:19513116; IBA | located in, IMP (part of liver) PMID:19513116; ISS; IEA; ISO
- Ercc1 (excision repair cross-complementing rodent repair deficiency, complementation group 1): is active in, IPI with Tbp PMID:22323595; IPI with Taf6 PMID:22323595; IPI with Taf10 PMID:22323595; IPI with Taf12 PMID:22323595; 1 more | located in, IEA; ISS; ISO
- Plcb3: located in, EXP PMID:9714794; IEA
- Six3: is active in, IBA | located in, IDA PMID:12050133; IDA (part of surface ectodermal cell; part of lens placode) PMID:16024294; IDA PMID:8814301; IEA
- Vegfa: located in, IDA (part of bone marrow cell) PMID:22886301; ISS; IEA; ISO
- Bcl9l: located in, IDA PMID:15574752; ISO; IEA
- Tcf19: is active in, IBA | located in, IDA PMID:23860123; ISS; IEA
- Sry: is active in, IBA | located in, IDA PMID:15469996; IDA (part of reproductive system) PMID:16185683; EXP PMID:19349578; IDA PMID:22514746; 2 more
- Chd7: is active in, IBA | located in, IDA (part of heart) PMID:26102480; ISS; IEA; ISO
- Ptpn2: is active in, IBA | located in, IDA (part of endocrine pancreas) PMID:21216966; IDA PMID:26026268; ISS; IEA; 1 more
- Maml2 (mastermind like transcriptional coactivator 2): located in, IEA; ISO; ISA PMID:12370315
- Ppp2r1a: is active in, ISS; IBA; ISO | located in, ISS; IEA; ISO
- Setd4: is active in, IBA | located in, EXP PMID:31376731; ISS; IEA; ISO
- Taf9: located in, IDA PMID:18722179; IEA; ISS; ISO
- Nek7: is active in, IBA | located in, IDA PMID:26188091; IEA
- Cdk5r1: located in, IDA PMID:15096606; IDA PMID:17591690; ISS; IEA; 1 more
- Phc2: is active in, IBA | located in, IDA PMID:12034499; IDA PMID:28900001; IEA; ISO
- Elf1 (E74 like ETS transcription factor 1): is active in, IBA | located in, IDA PMID:19796622; IEA; ISO
- Dazl (deleted in azoospermia-like): located in, IDA PMID:15081113; ISO
- Polr1a: located in, IDA PMID:9236775
- Mat2a: is active in, IEA; ISO
- Dmbx1: is active in, EXP PMID:15890343; IBA | located in, IC PMID:12055180; ISS; IEA
- Pa2g4: located in, IEA; ISO PMID:15073182
- Rbbp7: is active in, IBA | located in, IDA PMID:12376095; NAS PMID:14609955; IDA PMID:16462733; IDA PMID:22770845; 3 more
- Pola1: located in, IDA PMID:9584195; ISS; IEA; ISO
- Ybx3: is active in, IBA | located in, IDA PMID:12433987; IEA
- Dst (dystonin): located in, IDA PMID:14576348; IDA PMID:16289082; IEA
- Taf13: located in, IDA PMID:18722179; ISS; IEA; ISO
- Il33 (interleukin 33): located in, IDA PMID:29045903; EXP PMID:34644537; IEA; ISO; 1 more | part of, IEA
- Prkd1 (protein kinase D1): located in, IDA (part of 2-cell stage embryo) PMID:10882525; ISO; IEA
- Dhx15: located in, EXP PMID:9342318; IEA; ISO
- Hsf3: is active in, IBA | located in, IDA PMID:19864465; IEA
- Actb: located in, EXP PMID:23558171; EXP PMID:25759381; IDA PMID:29042633; ISS; 2 more
- Smc1a: is active in, IBA | located in, IDA (exists during mitotic telophase; exists during mitotic interphase) PMID:10375619; ISS; IEA; ISO
- Ddb2: is active in, IBA | located in, EXP PMID:17635991; NAS PMID:22118460; IEA; ISO
- Cpeb4: is active in, IBA | located in, IDA PMID:20937770; ISS; ISO
- Foxi1: is active in, IBA | located in, IC PMID:16159312; IEA
- Vezf1 (vascular endothelial zinc finger 1): is active in, IBA | located in, IDA PMID:15882861; IEA
- Bcl11b: is active in, IBA | located in, IDA PMID:12565905; IDA PMID:21752992; IEA
- Nr5a1: located in, IDA PMID:10848616; IEA; ISO
- Aicda: is active in, IBA | located in, IC PMID:17713479; EXP PMID:20507984; ISS; IEA; 1 more
- H4c1: is active in, IBA | located in, EXP PMID:32726616; IEA; ISO
- Nherf2 (NHERF family PDZ scaffold protein 2): located in, IDA PMID:10410901; IEA
- Adnp (activity-dependent neuroprotective protein): is active in, IBA | located in, IC PMID:17222401; IEA
- Igfbp3: located in, IEA; ISO; ISO PMID:17434920
- Prm2 (protamine 2): is active in, IBA | located in, IDA PMID:10369260; IDA PMID:11326282; IDA (part of spermatid; part of testis) PMID:14680821; IDA (part of sperm; part of epididymis) PMID:14680821; 4 more
- Bcl6b (B cell CLL/lymphoma 6, member B): located in, IDA PMID:9632807; IEA
- Tsga8: located in, IDA PMID:10993819; IDA (part of spermatid) PMID:33766931
- Srf (serum response factor): is active in, IBA | located in, IC PMID:12525493; IDA (part of cardiac muscle cell; part of primitive ventricle cardiac muscle) PMID:15929941; IDA (part of extraembryonic component) PMID:17576768; EXP PMID:19350017; 2 more
- Itk: located in, IDA PMID:15662016; IEA
- Pou4f1: located in, IDA PMID:12810599; IDA (part of neural crest cell) PMID:15532030; IDA (part of retinal ganglion cell; part of retina ganglion cell layer) PMID:16752387; IDA PMID:17668438; 4 more
- Itpkb: located in, IDA PMID:15381088
- Six2: is active in, IBA | located in, IDA PMID:15327782; IDA PMID:8814301; IEA
- Tnk2: located in, IDA PMID:20333297; IEA; ISO
- Ccdc89: located in, IEA; ISS PMID:14648848
- Smarcad1: is active in, IBA | located in, IDA PMID:21549307; IDA PMID:8219362; ISS; IEA; 1 more
- Fst: located in, IDA PMID:20032047
- Klf6: is active in, IBA | located in, IDA (part of epithelial cell; part of cornea epithelium) PMID:15557439; IDA (part of epithelial cell; part of lens anterior epithelium) PMID:15557439; IDA (part of epithelial cell; part of lens equatorial epithelium) PMID:15557439; IEA
- Rara: is active in, IBA | located in, EXP PMID:10660575; IDA PMID:12079996; IDA PMID:19752193; IEA; 1 more
- Crebbp (CREB binding protein): is active in, ISO | located in, IDA PMID:11963968; IDA PMID:12496368; IDA PMID:15509593; IEA; 2 more
- Mcm6 (minichromosome maintenance complex component 6): is active in, IBA | located in, IDA PMID:11555636; NAS PMID:22474384; IEA; ISS; 1 more
- Sp7: is active in, IBA | located in, IDA PMID:11792318; IEA; ISO
- Rbfox2: is active in, IBA | located in, IDA PMID:11401487; IDA PMID:17715393; IDA PMID:18381283; IDA (part of heart) PMID:19075228; 6 more
- Nuggc: located in, IDA (part of B cell) PMID:22833677
- Myrf: is active in, IBA | located in, IDA PMID:19596243; EXP PMID:23966833; EXP PMID:28441531; IDA PMID:30249802; 2 more
- Cenpf: is active in, IBA | located in, IDA PMID:10373470; IEA; ISO; ISS PMID:15494374
- Klhl22: colocalizes with, ISS; IBA; IEA; ISO | located in, ISS; IEA
- Mtf2: is active in, IBA | located in, EXP PMID:21367819; IEA; ISO
- Nbn (nibrin): located in, IDA PMID:11555636; NAS PMID:18171670; IEA; ISS; 1 more
- Skil: is active in, IBA | located in, IDA PMID:18212064; IEA; ISO
- Insm1: is active in, IBA | located in, IDA PMID:12079283; IEA
- Hoxd13: is active in, IBA | located in, IDA (part of mesenchymal stem cell; part of vagina) PMID:15617687; IDA (part of mesenchymal stem cell; part of cervix uteri) PMID:15617687; IEA
- E2f1: is active in, ISO | located in, IDA PMID:10082561; IDA PMID:8918469; ISS; IEA; 1 more
- Snrnp25: located in, IEA; ISS PMID:18559850
- Mad2l1bp: is active in, IBA | located in, IEA; ISO; ISO PMID:12456649
- Sac3d1: is active in, IBA | located in, IDA PMID:18838617
- Zfp748: located in, IDA PMID:15469996; IEA
- Cul3: is active in, IBA | located in, IDA PMID:10500095; IDA PMID:24863065; IEA; ISO
- Cited1: is active in, IBA | located in, IDA PMID:11581164; IDA PMID:14673158; IDA PMID:17047318; IDA PMID:17938205; 4 more
- Cep112 (centrosomal protein 112): located in, EXP PMID:39349455; IEA; ISO
- Wwox: located in, IDA PMID:11058590; IDA PMID:19366691; IEA; ISO
- Bcl9: located in, IDA PMID:15574752; IDA (part of skeletal muscle myoblast) PMID:19699733; IEA
- Ezh2: is active in, IDA PMID:23046516; IBA | located in, EXP PMID:12123576; IDA PMID:15520282; IDA PMID:18483221; IDA (part of skin) PMID:19303854; 6 more
- Pgr (progesterone receptor): is active in, IBA | located in, IC PMID:14681235; IEA
- Stat5b: is active in, IBA; ISO | located in, IDA PMID:12147240; IDA PMID:20639532; IEA; ISO
- Cntd1: located in, EXP PMID:32640224; IEA
- Zic3: is active in, IBA | located in, IDA PMID:11238441; IDA PMID:15207726; IEA
- Tbp: is active in, IPI with Ercc1 PMID:22323595 | located in, IDA PMID:11861477; IDA (part of embryo) PMID:12411709; IDA PMID:12471023; IDA (part of spermatocyte) PMID:12665565; 12 more
- Map2k7 (mitogen-activated protein kinase kinase 7): located in, IDA PMID:9891090; IEA
- Parp2: located in, EXP PMID:10364231; IDA PMID:12065591; IEA; ISO
- Cul4a (cullin 4A): is active in, IBA; IEA; ISO | located in, NAS PMID:22118460
- Dnajb5: located in, IDA (part of cardiac muscle cell; part of heart) PMID:18555775
- Nap1l1: is active in, IBA | located in, EXP PMID:21333655; IDA PMID:29490266; IEA; ISO
- Tgs1: is active in, IBA | located in, IEA; ISO PMID:12943661
- Dab2 (disabled 2, mitogen-responsive phosphoprotein): located in, IDA PMID:11104669; IEA
- Tsx: located in, IDA (part of male germ cell) PMID:9882475; IDA (part of Sertoli cell) PMID:9882475
- Cdk11b: is active in, IBA; ISO | located in, IDA PMID:15060143; ISS; IEA; ISO
- Dffa (DNA fragmentation factor, alpha subunit): located in, IEA; ISO; ISO PMID:15572351
- Spata24: is active in, IBA | located in, IDA (part of male germ cell) PMID:18418073
- Polr3gl: located in, ISS; IEA; ISO; ISO PMID:24107381
- Cbfb: located in, IDA PMID:12434156; IEA
- Tub: located in, IEA; ISO; ISO PMID:28154160
- Scx: is active in, IBA | located in, IDA PMID:19362560; IDA PMID:19828133; IEA; ISO
- Mok: is active in, IBA | located in, IDA PMID:25243405; IEA
- Tcf4: located in, IDA PMID:19796622; IDA PMID:20231428; IEA; ISO
- Fen1: is active in, IBA | located in, TAS PMID:12162748; ISS; IEA; ISO
- Padi4: is active in, ISS; IBA; ISO | located in, ISS; IEA; ISO
- Ago1: is active in, IBA | located in, IDA PMID:22053081
- Trim24: is active in, IBA | located in, IDA PMID:10318760; IDA (part of spermatid) PMID:10525195; IDA (part of spermatogonium) PMID:10525195; IDA (part of Sertoli cell) PMID:10525195; 7 more
- Adat2: is active in, IBA | located in, EXP PMID:40120092; IEA; ISO
- Smarcc1: located in, IDA (part of spermatocyte) PMID:16787967; IDA PMID:16787967; IEA; ISO
- Prmt5: is active in, IBA | located in, NAS PMID:11756452; IDA PMID:16699504; IDA (part of spermatocyte) PMID:16787967; IDA PMID:16787967; 4 more
- Speer4d: located in, IDA PMID:12606357
- Nfib: is active in, IBA | located in, IDA (part of mesenchymal stem cell; part of bronchial epithelial cell) PMID:21513708; IDA (part of submandibular gland) PMID:25403566; IEA; ISO
- Zcwpw1: is active in, IBA | located in, IDA (part of spermatocyte) PMID:31453335; IDA (part of oocyte) PMID:31453335; IDA (part of spermatocyte) PMID:32374261; IDA PMID:32744506; 2 more
- Nufip1: is active in, IBA | located in, IDA PMID:10556305; IEA
- Zbtb7a: is active in, IBA | located in, NAS PMID:15337766; EXP PMID:15662416; EXP PMID:9927193; ISS; 2 more
- N4bp2l2 (NEDD4 binding protein 2-like 2): is active in, IBA | located in, IDA PMID:18360097; IEA; ISO
- Ccer1 (coiled-coil glutamate-rich protein 1): located in, IMP PMID:38081819; IEA; ISO
- Clu: is active in, IBA | located in, IDA PMID:12551933; IEA; ISO
- Prickle2: located in, IDA (exists during morula) PMID:22333836; IEA
- Wee2: is active in, IBA | located in, IDA PMID:20083600; IDA PMID:29606300; IEA; ISO
- Smarca1: is active in, IDA PMID:22516202; IBA | located in, NAS PMID:14609955; IEA; ISS; ISO
- Lpxn: is active in, IBA | located in, IDA PMID:18497331; IEA; ISO
- Ccnd3: is active in, IBA | located in, IDA PMID:21539824; IDA PMID:23109711; ISS; IEA; 1 more
- Elavl1 (ELAV like RNA binding protein 1): located in, IDA PMID:16168373; IDA PMID:17288565; IDA PMID:27616329; EXP PMID:9763509; 2 more | part of, IDA PMID:27609837
- Fbxw11: is active in, IBA | located in, IDA PMID:18782782; IEA
- Jun: located in, IDA PMID:12050152; IDA PMID:25100604; ISS; IEA; 1 more
- Mcl1: located in, IDA (part of fibroblast) PMID:20467439; ISO; IEA
- Akirin2: is active in, IDA PMID:25107474; IBA; ISO | located in, EXP PMID:30116001; IDA PMID:30801883; ISS; IEA; 2 more
- F8a: located in, IDA PMID:11035034; IDA (part of CNS neuron (sensu Vertebrata)) PMID:23749422; IEA; ISO
- Zfp830: is active in, IBA | located in, IDA (part of blastoderm cell; part of embryo) PMID:15988037; IDA (part of intestinal epithelial cell; part of intestine epithelium) PMID:23213458; IEA; ISO
- Ccdc86: located in, IDA PMID:17300783; IEA; ISO
- Casp9 (caspase 9): located in, IDA (part of fibroblast) PMID:15271982
- Zfp800: is active in, ISS; IEA; ISO | located in, IEA
- Apc: located in, IDA PMID:10346819; IDA (part of colon epithelial cell) PMID:28057765; ISO; ISS; 1 more
- Ahnak: is active in, IBA | located in, IDA (part of myotube) PMID:21940993; IEA
- Plac8: located in, IC PMID:21982742
- Nr1h4: is active in, IBA | located in, EXP PMID:19864602; IEA; ISO
- Mettl23: is active in, IBA | located in, EXP PMID:28930672; IEA; ISO
- Lmna: located in, IDA PMID:11739632; IDA PMID:16731532; IDA PMID:19915186; IDA PMID:22886301; 6 more
- Zpr1: is active in, IBA | located in, IDA PMID:8650580; IEA; ISO
- Ift27: located in, IDA PMID:34023333
- Smad3: is active in, ISO | located in, IDA PMID:11160896; IDA PMID:12943993; IDA PMID:15282343; EXP PMID:15356634; 4 more
- Xpa: located in, IDA PMID:12815074; IEA; ISO
- Rbx1: is active in, IBA; IEA; ISO | located in, NAS PMID:22118460; IEA
- Ndrg2: located in, IDA (part of glial cell; part of midbrain) PMID:16520977
- Cdkn1a (cyclin dependent kinase inhibitor 1A): is active in, IBA | located in, IDA (part of mammary gland) PMID:11254359; IDA PMID:12970760; EXP PMID:20154723; IDA PMID:36689330; 2 more
- Rmp64: is active in, IBA | located in, IDA PMID:19906856; IEA; ISO
- Psma2: is active in, IEA; ISO | located in, EXP PMID:22078707; IEA; ISO
- E4f1: is active in, IBA | located in, IDA PMID:15226446; IEA
- Pcbp2: is active in, IBA; ISO | located in, IDA PMID:8871564; ISS; IEA; ISO
- Trp53: is active in, IBA; ISO | located in, IDA PMID:11799106; IDA PMID:11900485; IDA (part of germ cell) PMID:12524542; IDA PMID:14729462; 11 more
- Hmgb2: is active in, IBA | located in, IC PMID:11262228; IDA (part of microglial cell) PMID:25306442; IEA; ISS; 1 more
- Obox4: is active in, IDA PMID:23614109 | located in, IEA
- Dsn1: located in, NAS PMID:21633384; IEA; ISO
- Nr1i3: is active in, IBA | located in, IDA PMID:12885400; IDA PMID:17904126; IEA
- Rpe65: located in, IDA PMID:26404741
- Ubn1: is active in, IBA | located in, IEA; ISO PMID:10725330
- Bhlha15: is active in, IBA | located in, IDA PMID:11696558; IDA PMID:12921743; IDA (part of exocrine cell; part of pancreas) PMID:16423820; IEA; 1 more
- Zhx1: is active in, IDA PMID:17056598; IBA | located in, IEA; ISO
- Hnrnpab: located in, IDA PMID:17273560; IEA; ISO
- Zfp42: located in, IDA PMID:21530438; IEA
- Btbd7: located in, IDA PMID:11527404; IEA
- Pcgf2: located in, IDA PMID:12034499; EXP PMID:2246278; IDA PMID:28596365; IEA; 1 more
- Sox17: is active in, IBA | located in, IDA (part of mesenchymal stem cell) PMID:16574095; IDA PMID:17875931; IDA PMID:20123909; IDA (part of embryo) PMID:21146513; 5 more
- Ints1: is active in, ISO | located in, IDA PMID:17544522; IEA
- Gstt2: located in, IDA PMID:8761485; IEA
- Dll1: located in, EXP PMID:12794186; IEA
- Uaca: is active in, IBA | located in, IDA (part of fibroblast) PMID:15271982; IEA
- Hnrnpa2b1 (heterogeneous nuclear ribonucleoprotein A2/B1): located in, IDA (part of granulosa cell) PMID:17962088; IDA PMID:18480465; EXP PMID:31320558; IEA; 1 more
- Sox10: is active in, IBA | located in, IDA PMID:15572147; IDA PMID:15713637; IDA PMID:19304657; IDA PMID:25433207; 3 more
- Tnp1 (transition protein 1): located in, TAS PMID:10781074; IDA PMID:15163613; IDA (part of spermatid) PMID:17261847; IEA; 1 more
- Lmntd1 (lamin tail domain containing 1): located in, IDA PMID:15688036
- Rapgef1: located in, IDA PMID:33139841
- Cfap299 (cilia and flagella associated protein 299): located in, EXP PMID:30820741; IEA
- Rnu5g: located in, IDA PMID:6167269
- Itgb3: located in, IEA; ISO PMID:22027834
- Hm629797: is active in, IDA PMID:35412350
- Platr11: is active in, IDA PMID:26048247; IDA PMID:27783602
- Scmh1: is active in, IBA | located in, IDA (part of spermatocyte) PMID:17215307; IEA
- Utp3: located in, IPI with Cbfb PMID:11404095; IEA
- Ddx21 (DExD box helicase 21): located in, ISS PMID:10860663
- Rgs22: is active in, IBA | located in, IDA (part of spermatid) PMID:18703424; ISS; IEA; ISO; 1 more
- Kdm5a: is active in, IBA | located in, IDA PMID:18483221; EXP PMID:20064375; IEA; ISO
- Nelfb (negative elongation factor complex member B): is active in, IEA; ISO | located in, IEA; ISS; ISO
- Arnt2: is active in, IBA | located in, NAS PMID:12215665; IEA; ISS; ISO
- Fcor: located in, IDA PMID:22510882; IEA
- Cdc25a: is active in, IBA | located in, IDA PMID:11981756
- Gsk3b: is active in, IBA; ISO | located in, IDA PMID:12502791; IDA (part of embryonic stem cell) PMID:22064483; ISO; ISS; 1 more
- Cdk5 (cyclin dependent kinase 5): is active in, IBA | located in, IDA PMID:15096606; IDA PMID:17591690; IDA PMID:8891282; IDA PMID:9191048; 3 more
- Ice2 (interactor of little elongation complex ELL subunit 2): located in, IDA PMID:15606750; IEA
- Smyd1: is active in, IBA | located in, IDA PMID:11923873; IEA
- Cpeb3: is active in, IBA | located in, IDA PMID:20937770; EXP PMID:22711986; ISS; IEA; 1 more
- Uhrf1: located in, EXP PMID:10984098; EXP PMID:11161719; EXP PMID:14993289; IDA PMID:17994007; 7 more
- Katna1: located in, IDA PMID:10445032
- Ythdf2 (YTH N6-methyladenosine RNA binding protein 2): located in, IMP PMID:32943573; ISS; IEA; ISO
- Kmt5b (lysine methyltransferase 5B): is active in, IBA | located in, EXP PMID:15145825; IEA; ISO
- Ddb1: is active in, IBA; ISO | located in, NAS PMID:22118460; EXP PMID:24357321; IEA; ISS; 1 more
- Plcb1: located in, IDA PMID:10913438; IDA PMID:14499343; IDA PMID:15174099; IDA PMID:15849202; 2 more
- H2ax: is active in, IBA | located in, EXP PMID:11242108; EXP PMID:11571274; EXP PMID:11740565; EXP PMID:12034884; 17 more
- Nbea: part of, IDA PMID:26999814
- Cebpg: is active in, IBA | located in, EXP PMID:1709121; IDA PMID:7501458; IEA
- Sipa1: located in, EXP PMID:7799964; IEA; ISO
- Atp1a3: located in, IDA (part of blastoderm cell; part of embryo) PMID:10837135; IDA (part of blastoderm cell; part of compacted morula) PMID:10837135
- H1f1: is active in, IBA | located in, IDA (part of liver) PMID:9664069; IEA; ISO
- Scaf8: located in, EXP PMID:9528809; ISS; IEA; ISO
- Snurf: located in, IDA PMID:10318933; IEA
- Irf8: is active in, IBA | located in, EXP PMID:17579016; IDA PMID:18045875; IDA PMID:25331958; IEA; 1 more
- Cnot9: located in, EXP PMID:15209511; IEA
- Slfn1: located in, IDA (part of T cell) PMID:18373498; IEA; ISO
- Lyn: located in, IDA PMID:10713104; IEA; ISO
- Tyms (thymidylate synthase): is active in, IDA PMID:19513116; IDA PMID:22057276 | located in, ISS; IEA; ISO
- Tfip11: located in, IEA; ISA PMID:12533513
- Axin2: is active in, IBA | located in, IDA PMID:21991325; ISO
- Tcim: is active in, IBA | located in, IDA (part of hematopoietic precursor cell) PMID:24937306; ISS; IEA; ISO
- Zc3h3: is active in, IBA | located in, EXP PMID:16115198; ISO; ISS; IEA
- Clic1: located in, IDA PMID:19703605; ISS; IEA; ISO
- Dapk3: is active in, IBA | located in, EXP PMID:18515077; EXP PMID:20854903; IDA PMID:9488481; IEA; 1 more
- Pierce1: located in, IDA PMID:27305836; IMP PMID:27305836
- Mrtfa: is active in, IBA | located in, IDA PMID:12019265; IDA PMID:12732141; IDA PMID:15798203; IDA PMID:17588931; 7 more
- Rtel1: is active in, IBA | located in, IDA PMID:15210109; IEA; ISO
- Hnf1a: is active in, IBA | located in, IDA PMID:11121425; IDA PMID:11269503; IDA PMID:12189445; IDA PMID:12367519; 16 more
- Casp2: located in, IDA PMID:12477715
- Arih2: is active in, ISO | located in, IDA PMID:40355558; ISS; IEA; ISO
- Sun1: located in, IDA PMID:12036294
- Erh: located in, ISS; IEA; ISO; ISO PMID:23145069
- Snai2: is active in, IBA | located in, IDA PMID:12833143; IDA PMID:17507657; IDA (part of 1-cell stage embryo) PMID:20046880; IDA (part of 2-cell stage embryo) PMID:20046880; 5 more
- Trex1: located in, EXP PMID:15254239; IDA PMID:18045533; IDA PMID:20511593; IEA; 1 more
- Top2b: is active in, IBA | located in, IDA PMID:11835579; IDA PMID:9224616; ISS; IEA; 1 more
- Zic2: is active in, IBA | located in, IDA PMID:11238441; IDA PMID:12799086; IDA PMID:15207726; IDA PMID:15465018; 3 more
- Zbtb7c: is active in, IBA | located in, IDA PMID:22331133
- Fbxo44: is active in, ISO | located in, ISS; IEA
- Terf1: located in, IDA PMID:17982445; IEA; ISS; ISO
- Cited4 (Cbp/p300-interacting transactivator, with Glu/Asp-rich carboxy-terminal domain, 4): is active in, IBA | located in, IDA (part of mammary gland) PMID:12504852; IEA; ISO
- Usp4: is active in, IBA | located in, EXP PMID:15494318; ISS; IEA; ISO
- Tle6: is active in, IBA | located in, IDA PMID:16314515; IEA
- Ctbp1: is active in, IBA | located in, IDA PMID:16702210; IDA PMID:18483224; ISS; IEA; 1 more
- Arvcf: is active in, IBA | located in, IDA PMID:11058098; ISS; IEA; ISO
- Rgs13: located in, IDA PMID:12193720
- Ercc6: is active in, IBA; ISO | located in, ISO; ISS; IEA
- Gins2 (GINS complex subunit 2): located in, NAS PMID:17467990; NAS PMID:22474384; IEA; ISS; 1 more
- Ntaq1: is active in, IBA | located in, IDA PMID:19560421; IEA
- Ifitm3: located in, IDA PMID:23639725
- Net1 (neuroepithelial cell transforming gene 1): located in, IDA PMID:23184663; IEA
- Cebpb: is active in, IBA | located in, IDA (part of keratinocyte) PMID:10588870; IDA PMID:11733516; IDA PMID:11940593; IDA PMID:12821655; 12 more
- Paxbp1: is active in, IBA | located in, IDA PMID:22862948; IEA
- Otud3: is active in, IEA; ISO | located in, EXP PMID:35675826; IEA
- Clk2: is active in, IBA | located in, IDA PMID:9307018; EXP PMID:9852100; IEA; ISO
- Tdrd9: is active in, IBA | located in, IDA PMID:20059948; EXP PMID:28633017; IEA; ISO
- Camk4: is active in, IBA | located in, IDA PMID:15719015; IEA
- Sorbs3: is active in, IBA | located in, IDA PMID:15734736; IDA PMID:9885244
- Setd1a: located in, IDA (part of inner cell mass) PMID:24550110; IDA (part of trophectoderm) PMID:24550110; IEA; ISO; 1 more
- Prdm8: is active in, IBA | located in, IDA PMID:19646955; IDA PMID:22284184; IEA; ISO
- Osr2: is active in, IBA | located in, IDA PMID:17547533; IDA PMID:15670784; IEA
- Tradd: located in, EXP PMID:22561347; IEA
- Zmynd15: located in, IDA (part of spermatid) PMID:20675388; IEA
- Zng1: located in, IDA PMID:31862704; IEA
- Megf8 (multiple EGF-like-domains 8): located in, IDA (part of fibroblast) PMID:19218456
- Map1s: located in, IEA; ISO; ISS PMID:15528209
- Syap1 (synapse associated protein 1): is active in, IBA | located in, IDA PMID:11555636
- Celf3: is active in, IBA | located in, IDA PMID:17393433; IDA PMID:25145264; IEA; ISO
- Hnrnpa1: located in, IDA PMID:15615787; ISS; IEA; ISO
- Ell3: located in, IDA PMID:23273992; IEA; ISO
- Oog1: located in, IDA (part of 1-cell stage embryo) PMID:12890732; IDA (part of 2-cell stage embryo) PMID:12890732; IDA (part of 1-cell stage embryo) PMID:29731491; IDA (part of 2-cell stage embryo) PMID:29731491; 1 more
- Notch2: located in, IDA PMID:12496659; ISS; IEA; ISO
- Nup98: located in, IDA PMID:15615787; IEA
- Sorbs1: is active in, IBA | located in, IDA PMID:15777793; ISS; IEA; ISO
- Lncbate1: is active in, IDA PMID:25921091 | located in, IDA PMID:25921091; IEP PMID:25921091
- Nfya: is active in, ISO | located in, IDA PMID:12659851; IDA PMID:12730328; IDA PMID:22969033; IEA; 2 more
- Alpk3: is active in, IBA | located in, IDA PMID:11418590; IEA
- Aatf: located in, IDA PMID:11071758; IDA PMID:14627703; IEA; ISO
- Thap12: located in, IDA PMID:12384512
- Dlx2: is active in, IBA | located in, IDA (part of forebrain) PMID:10516593; IDA PMID:12397111; IDA PMID:12724837; IEA
- Tug1: is active in, IDA PMID:26048247 | located in, IDA PMID:27760051; IDA PMID:32894169
- Nucb2: located in, IDA PMID:10915798
- Six4: is active in, IBA | located in, IC PMID:14966291; EXP PMID:8628654; IDA PMID:8814301; IDA PMID:9826681; 2 more
- Snrpn: located in, TAS PMID:10318933; IEA
- Gpbp1 (GC-rich promoter binding protein 1): is active in, IBA | located in, IDA PMID:14612417; IEA; ISO
- S100b: is active in, IBA | located in, IDA (part of CNS neuron (sensu Vertebrata); part of brain subventricular zone) PMID:15782413; ISS; IEA; ISO
- Raly: is active in, IBA | located in, IDA PMID:27251289; IEA; ISO
- Vxn: located in, IDA PMID:29518376; IEA
- Hnf4a: is active in, IBA | located in, IDA (part of endodermal cell; part of hepatic primordium) PMID:15767668; IDA (part of hepatocyte; part of liver) PMID:16537911; IDA PMID:17021047; IDA (part of liver) PMID:8306889; 5 more
- Thap11: located in, EXP PMID:18585351; EXP PMID:34515391; IEA; ISO
- Ubqln4: located in, EXP PMID:11162551; ISS; IEA; ISO
- Cenpx: located in, NAS PMID:36085283; IEA; ISO
- Sap30: located in, IDA PMID:11101889; NAS PMID:28554894; IEA
- Sertad3: is active in, IBA | located in, ISS; IEA; ISO; ISA PMID:16098148
- Txnl4b: located in, IEA; ISO PMID:15161931
- Ttc5: located in, IDA PMID:15448695; IDA PMID:18833288; IDA PMID:22362889; IEA
- Atf5: is active in, IBA | located in, IDA PMID:22095825; IEA; ISO
- Zfp932: is active in, IBA | located in, IDA PMID:21177534; TAS PMID:22391310; IEA
- Mcm2: is active in, IBA | located in, IDA PMID:10531422; NAS PMID:22474384; IDA PMID:24367100; IEA; 2 more
- Ube2q1: located in, EXP PMID:18511602; IEA
- Aurkb: is active in, IBA | located in, IDA PMID:14751927; ISS; IEA; ISO
- Atoh8 (atonal bHLH transcription factor 8): is active in, IBA | located in, IDA PMID:24186058; IEA; ISO
- Foxn4: is active in, IBA | located in, IDA PMID:22323600; IEA
- Eif2b5: located in, IDA PMID:12388085
- Sap25: is active in, IDA PMID:16449650 | located in, IEA
- Strap: is active in, IDA PMID:33230114 | located in, IEA
- Cbx6: located in, IDA PMID:16537902; IEA; ISO
- Ift74: located in, IDA PMID:16705683; IDA PMID:20545763
- Trim25: located in, IDA PMID:29125140; IEA
- Cdk1: is active in, IBA; ISO | located in, EXP PMID:17942597; IEA; ISO; ISO PMID:16109376
- Lpin3: is active in, IBA | located in, IEA; ISA PMID:11138012
- Ssb: is active in, IBA | located in, IDA PMID:11817591; IDA (part of embryo) PMID:16449655; IEA; ISO

Identifier: GO:0005634
Synonyms: cell nucleus
Parent terms: is a intracellular membrane-bounded organelle
Child terms with annotated genes: nuclear envelope (553); nuclear microtubule (1); nuclear lumen (5894); nuclear inclusion body (13); germ cell nucleus (32); megasporocyte nucleus (1); pronucleus (24); nuclear protein-containing complex (2405)
